unspecified immune checkpoint inhibitor
Homo sapiens, DGIdb

Targets (14):
- ARID1A (AT-rich interaction domain 1A): JAX-CKB
- BRAF (B-Raf proto-oncogene, serine/threonine kinase): JAX-CKB
- CD274 (CD274 molecule): JAX-CKB
- CDKN2A (cyclin dependent kinase inhibitor 2A): JAX-CKB
- MLH1 (mutL homolog 1): JAX-CKB
- MSH2 (mutS homolog 2): JAX-CKB
- MSH6 (mutS homolog 6): JAX-CKB
- PBRM1 (polybromo 1): JAX-CKB
- PMS2 (PMS1 homolog 2, mismatch repair system component): JAX-CKB
- POLE (DNA polymerase epsilon, catalytic subunit): JAX-CKB
- RET (ret proto-oncogene): JAX-CKB
- ROS1 (ROS proto-oncogene 1, receptor tyrosine kinase): JAX-CKB
- STK11 (serine/threonine kinase 11): JAX-CKB
- TP53 (tumor protein p53): JAX-CKB
